IL-7 Signaling Pathway WP1346
Danio rerio, FishEnrichr library WikiPathways 2018

Set type: genes taking part in a curated pathway

Genes (34):
badb, bcl2l11, blk, cbl, cblb, ccna2, ccnd2a, cdk2, cdk4, foxo1a, foxo3b, fynb, grb2b, gsk3ba, hrasa, il7r, irf1b, irs1, jak1, jak3, lyn, map2k1, map2k2b, mapk1, mapk3,
pik3r1, ptk2bb, raf1a, rb1, stam, stam2, stat1a, stat3, txndc15
